Pathway: terminal O-glycans residues modification
Species: Homo sapiens
Database: HumanCyc, ConsensusPathDB

Genes (12):
- B4GALT1 (beta-1,4-galactosyltransferase 1)
- B4GALT2 (beta-1,4-galactosyltransferase 2)
- B4GALT3 (beta-1,4-galactosyltransferase 3)
- B4GAT1 (beta-1,4-glucuronyltransferase 1)
- CDK11B (cyclin dependent kinase 11B)
- FUT9 (fucosyltransferase 9)
- GCNT2 (glucosaminyl (N-acetyl) transferase 2 (I blood group))
- GCNT3 (glucosaminyl (N-acetyl) transferase 3, mucin type)
- ST3GAL3 (ST3 beta-galactoside alpha-2,3-sialyltransferase 3)
- ST6GAL1 (ST6 beta-galactoside alpha-2,6-sialyltransferase 1)
- ST6GAL2 (ST6 beta-galactoside alpha-2,6-sialyltransferase 2)
- ST8SIA2 (ST8 alpha-N-acetyl-neuraminide alpha-2,8-sialyltransferase 2)
